Gene set: Ganglioside GT3 (d18:0/24:1(15Z))
Species: Homo sapiens
Database: Harmonizome dataset HMDB Metabolites of Enzymes
Link: http://www.hmdb.ca/metabolites/HMDB12063
Set type: metabolite
Association: protein-metabolite associations by manual literature curation
Measurement: association by literature curation

Genes (39):
B3GALT5, B3GNT5, CD1A, CD1B, CD1C, CD1D, CD1E, CPTP, GBA2, GBGT1, GLTP, GLTPD2, GM2A, GPAA1, LBP, NPC2, PIGA, PIGB, PIGC, PIGF, PIGG, PIGH, PIGK, PIGL, PIGM,
PIGN, PIGO, PIGP, PIGQ, PIGS, PIGT, PIGU, PIGV, PIGW, PIGX, PIGY, PIGZ, PLEKHA8, PLEKHA8P1
